Disease: Riddle syndrome
Species: Mus musculus
Database: Alliance of Genome Resources disease annotations
Description: A syndrome that is characterized by increased radiosensitivity, immunodeficiency, mild motor control and learning difficulties, facial dysmorphism, and short stature, and that has material basis in homozygous or compound heterozygous mutation in the ring finger protein 168 (RNF168) gene on chromosome 3q29.
Identifier: DOID:0090113
Synonyms: radiosensitivity-immunodeficiency-dysmorphic features-learning difficulties syndrome; RIDL; RNF168 deficiency; RNF168-related condition
Parent terms: is a autosomal recessive disease; is a syndrome; is a primary immunodeficiency disease; is a learning disability; is a Craniofacial Abnormalities
Evidence codes: IEA electronic annotation; TAS traceable author statement

Associated genes (1):
- Rnf168 (ring finger protein 168): implicated, TAS (Rnf168<Gt(156B6)Cmhd>) PMID:21552324; TAS (Rnf168<Gt(405F11)Cmhd>) PMID:21552324 | implicated via orthology, IEA based on RNF168 (Hsa)
